Organism: Mus musculus
Source: miEAA, miRWalk GO mature

microRNAs (4):
- mmu-miR-124-3p
- mmu-miR-145a-5p
- mmu-miR-1a-3p
- mmu-miR-375-3p

microRNA set: GO0035166 post embryonic hemopoiesis
